Organism: Homo sapiens
Source: miEAA, NPInter mature

microRNAs (8):
- hsa-miR-548b-3p
- hsa-miR-664a-3p
- hsa-miR-548l
- hsa-miR-222-3p
- hsa-miR-4282
- hsa-miR-221-3p
- hsa-miR-892b
- hsa-miR-628-3p

microRNA set: LNX2
